Organism: Homo sapiens
Source: DISEASES (Jensen lab), knowledge channel; confidence from 1 to 5

Genes annotated directly (5):
- APOE (apolipoprotein E): confidence 4, AmyCo
- TGFBI (transforming growth factor beta induced): confidence 4, AmyCo | confidence 5, MedlinePlus
- CLU (clusterin): confidence 4, AmyCo
- FOXE3 (forkhead box E3): confidence 4, UniProtKB-KW
- LTF (lactotransferrin): confidence 4, AmyCo

Genes annotated directly: confidence 5, MedlinePlus (28):
AGBL1 ATP1B1 CAST COL4A3 COL4A4 COL5A1 COL8A2 DCN DOCK9 FNDC3B FOXO1 HGF IL1A IL1RN KANK4 KRT12 KRT3 LAMC1 LOX MIR184 RAB3GAP1 SLC4A11 SOX2 TCF4 VSX1
WNT10A ZEB1 ZNF469

Genes annotated directly: confidence 5, MedlinePlus | confidence 4, UniProtKB-KW (4):
CYP1B1 FOXC1 PAX6 PITX2

Further genes annotated to more specific terms (10):
ACTA2 APCS B3GLCT C3 C9 CST3 CYP4V2 GSN MMP14 SERPINA1

Term: corneal disease
An eye disease that affects the cornea, which is the transparent surface of the eye that assists in light refraction.
Identifier: DOID:10124
Synonyms: corneal diseases
Parent terms: is a eye disease
Child terms with annotated genes: sclerocornea (6); keratoconus (19); corneal dystrophy (23); Corneal Opacity (7)
